major depressive disorder
Homo sapiens, Harmonizome dataset GAD Gene-Disease Associations

An endogenous depression that is characterized by an all-encompassing low mood accompanied by low self-esteem, and by loss of interest or pleasure in normally enjoyable activities. (Human Disease Ontology, DOID_1470)

Set type: disease
Association: gene-disease associations curated from genetic association studies
Measurement: genetic association by data aggregation from genome-wide association and other genetic association studies

Genes (61):
BMP7, UBE3C, PCARE, HTR2B, FHIT, SYPL2, APOE, FKBP5, DSEL, MC2R, CREB1, CLOCK, TPH1, CYB561D1, GDNF, PDE4B, CCND2, NR3C1, MAOA, HTR2A, AMPD2, AKT1, PCNT, IL24, TOGARAM2,
IL10, CHRNA7, CYP2D6, KCNK2, GSK3B, CYP1A2, HTR3A, GNAI3, VEGFA, SLC6A4, IL19, PCLO, S100B, MTHFR, SP4, ADCYAP1, GNAT2, RORA, HTR6, HTR3B, SLC6A2, IL20, S100A10, RGS4, PTPRG,
ATXN7L2, DRD3, GRIK1, HTR1A, BDNF, GNB3, SLC6A3, ADRA1A, FGFR2, COMT, ORM1
